positive regulation of caveolin-mediated endocytosis
Rattus norvegicus, Gene Ontology annotations

Any process that activates or increases the frequency, rate or extent of caveolin-mediated endocytosis.

Identifier: GO:2001288
Synonyms: positive regulation of caveolae-dependent endocytosis; positive regulation of caveolae-mediated endocytosis; positive regulation of caveolin-dependent endocytosis
Parent terms: is a positive regulation of endocytosis; is a regulation of caveolin-mediated endocytosis
Regulates: positively regulates caveolin-mediated endocytosis
Aspect: biological process
Evidence codes: IMP mutant phenotype; ISO sequence orthology

Genes annotated directly (3):
- Cav3 (caveolin 3): involved in, IMP (has input Kcnh2; occurs in regular ventricular cardiac myocyte) PMID:22879586
- Cln3 (CLN3 lysosomal/endosomal transmembrane protein, battenin): involved in, ISO
- Itsn1 (intersectin 1): involved in, IMP PMID:19258322
